Curated gene-disease associations, Comparative Toxicogenomics Database
Organism: Homo sapiens
Each line gives the genes, then the name.

FGFR1 (OMIM 613001) -> Encephalocraniocutaneous lipomatosis
MECP2 (PMID 20098342) -> Encephalopathy, Neonatal Severe, Due To Mecp2 Mutations
IDH1 (PMID 22057234, 22057236); IDH2 (PMID 22057234, 22057236); PTPN11 (PMID 20577567, 21533187) -> Enchondromatosis
CILK1 (OMIM 612651) -> Endocrine-Cerebroosteodysplasia
TNFSF8 (PMID 9111512) -> Endodermal Sinus Tumor
COLQ (PMID 22981737); COLQ (PMID 22981737) -> Endplate Acetylcholinesterase Deficiency
NR2E3 (OMIM 268100) -> Enhanced S-Cone Syndrome
TNFSF15 (PMID 20980995) -> Enteritis
IL10 (PMID 17574631); NLRC4 (PMID 25217960) -> Enterocolitis
TMPRSS15 (OMIM 226200) -> Enterokinase Deficiency
STAT5B (PMID 29200404) -> Enteropathy-Associated T-Cell Lymphoma
HLA-DQA1 (PMID 19790128); HLA-DRB1 (PMID 19790128) -> Eosinophilia-Myalgia Syndrome
CAPN14 (PMID 25017104); TSLP (PMID 20208534) -> Eosinophilic Esophagitis
TMC6 (OMIM 226400) -> Epidermodysplasia Verruciformis
PLEC (OMIM 226670) -> Epidermolysa bullosa simplex and limb girdle muscular dystrophy
EXPH5 (OMIM 615028); ITGB4 (PMID 18348258) -> Epidermolysis Bullosa
COL7A1 (PMID 32947957) -> Epidermolysis Bullosa Dystrophica
COL7A1 (OMIM 604129) -> Epidermolysis Bullosa Pruriginosa
KRT14 (OMIM 131760, 131800, 131900); KRT5 (OMIM 131760) -> Epidermolysis Bullosa Simplex
PLEC (OMIM 612138) -> Epidermolysis Bullosa Simplex With Pyloric Atresia
KRT5 (OMIM 609352) -> Epidermolysis Bullosa Simplex with Migratory Circinate Erythema
DST (OMIM 615425); KRT14 (OMIM 601001) -> Epidermolysis Bullosa Simplex, Autosomal Recessive
COL7A1 (OMIM 132000) -> Epidermolysis Bullosa With Congenital Localized Absence Of Skin And Deformity Of Nails
COL17A1 (PMID 24550734); LAMB3 (OMIM 226650); LAMC2 (PMID 24550734) -> Epidermolysis Bullosa, Junctional, Non-Herlitz Type
COL7A1 (OMIM 131750) -> Epidermolysis bullosa dystrophica, Pasini type
KRT5 (OMIM 131960) -> Epidermolysis bullosa simplex with mottled pigmentation
PLEC (OMIM 131950) -> Epidermolysis bullosa simplex, Ogna type
ITGA6 (OMIM 226730); ITGB4 (PMID 18348258, 7545057); PLEC (OMIM 226730) -> Epidermolysis bullosa with pyloric atresia
DSP (OMIM 609638) -> Epidermolysis bullosa, lethal acantholytic
COL7A1 (OMIM 131850) -> Epidermolysis bullosa, pretibial
KCNT1 (PMID 23086397) -> Epilepsies, Partial
KCNQ2 (PMID 19380078, 26910900) -> Epilepsy, Benign Neonatal
SCN2A (OMIM 607745) -> Epilepsy, Benign Neonatal, 3
SCN3A (PMID 18242854) -> Epilepsy, Complex Partial
MARCHF6 (OMIM 613608) -> Epilepsy, Familial Adult Myoclonic, 3
PCDH19 (OMIM 300088) -> Epilepsy, Female-Restricted, with Mental Retardation
SAMD12 (OMIM 601068) -> Epilepsy, Myoclonic, Benign Adult Familial, Type 1
STARD7 (OMIM 607876) -> Epilepsy, Myoclonic, Benign Adult Familial, Type 2
CHRNA4 (OMIM 600513) -> Epilepsy, Nocturnal Frontal Lobe, Type 1
CHRNB2 (OMIM 605375) -> Epilepsy, Nocturnal Frontal Lobe, Type 3
